PGAP1
Homo sapiens, miEAA, miRTarBase mature

microRNAs (24):
- hsa-miR-181a-5p
- hsa-miR-181b-5p
- hsa-miR-181c-5p
- hsa-miR-181d-5p
- hsa-miR-1908-5p
- hsa-miR-335-5p
- hsa-miR-340-3p
- hsa-miR-3672
- hsa-miR-3934-5p
- hsa-miR-4662a-5p
- hsa-miR-4676-5p
- hsa-miR-4684-5p
- hsa-miR-4786-5p
- hsa-miR-548c-3p
- hsa-miR-575
- hsa-miR-590-3p
- hsa-miR-6128
- hsa-miR-663a
- hsa-miR-6771-3p
- hsa-miR-6787-5p
- hsa-miR-6827-3p
- hsa-miR-6849-3p
- hsa-miR-6864-3p
- hsa-miR-769-5p
